periciliary membrane compartment
Mus musculus, Gene Ontology annotations

A plasma membrane region adjacent to the base of eukaryotic cilia and flagella that is enriched in endocytosis-associated proteins and vesicles and that appears to regulate ciliary membrane homeostasis.

Identifier: GO:1990075
Synonyms: PCMC
Parent terms: is a plasma membrane region
Aspect: cellular component
Evidence codes: IBA biological aspect of ancestor; IDA direct assay

Genes annotated directly (6):
- Adgrv1 (adhesion G protein-coupled receptor V1): located in, IDA (part of retina) PMID:17906286; IDA PMID:20502675; IDA PMID:21212183; IDA (part of camera-type eye photoreceptor cell) PMID:24334608
- Kif17 (kinesin family member 17): located in, IDA (part of photoreceptor inner segment) PMID:19384852
- Kifap3 (kinesin-associated protein 3): located in, IDA (part of photoreceptor inner segment) PMID:19384852
- Rp2 (retinitis pigmentosa 2 homolog): is active in, IBA | located in, IDA (part of camera-type eye photoreceptor cell; part of retina) PMID:20106869
- Ush2a (usherin): located in, IDA PMID:20502675; IDA PMID:21212183; IDA (part of camera-type eye photoreceptor cell) PMID:24334608
- Whrn (whirlin): located in, IDA PMID:20502675; IDA PMID:21212183; IDA (part of camera-type eye photoreceptor cell) PMID:24334608
